linear nevus sebaceous syndrome
Xenopus laevis, Alliance of Genome Resources disease annotations

A syndrome characterized by sebaceous nevi typically on the face and associated with variable ipsilateral abnormalities of the central nervous system, ocular anomalies, and skeletal defects that has material basis in somatic mosaic mutations in the NRAS, HRAS, or KRAS genes on chromosomes 1p13.2, 11p15.5, or 12p12.1, respectively.

Identifier: DOID:0111530
Synonyms: epidermal nevus syndrome; Feuerstein Mims syndrome; inflammatory linear verrucose epidermal nevus; inflammatory linear verrucous epidermal naevus; Jadassohn nevus phakomatosis; Jadassohn Nevus Sebaceus
Parent terms: is a Neurocutaneous Syndromes; is a Nevus; is a Multiple Abnormalities
Evidence codes: IEA electronic annotation

Associated genes (4):
- hras.L (HRas proto-oncogene, GTPase L homeolog): implicated via orthology, IEA based on HRAS (Hsa)
- krasl.L (KRAS proto-oncogene, GTPase like L homeolog): implicated via orthology, IEA based on KRAS (Hsa)
- krasl.S (KRAS proto-oncogene, GTPase like S homeolog): implicated via orthology, IEA based on KRAS (Hsa)
- nras.L (neuroblastoma RAS viral (v-ras) oncogene homolog L homeolog): implicated via orthology, IEA based on NRAS (Hsa)
